Organism: Homo sapiens
Source: Harmonizome dataset GeneRIF Biological Term Annotations
Set type: biological term
Association: gene-biological term associations from literature-supported statements describing functions of genes
Measurement: association by literature curation

Genes (74):
- RASA2 (RAS p21 protein activator 2)
- ITGA6 (integrin subunit alpha 6)
- HRAS (HRas proto-oncogene, GTPase)
- KCNJ11 (potassium inwardly rectifying channel subfamily J member 11)
- FLT4 (fms related receptor tyrosine kinase 4)
- RASA4 (RAS p21 protein activator 4)
- MBL1P (mannose binding lectin 1, pseudogene)
- SLC4A1 (solute carrier family 4 member 1 (Diego blood group))
- VSX1 (visual system homeobox 1)
- FBN1 (fibrillin 1)
- TRIM21 (tripartite motif containing 21)
- RCOR1 (REST corepressor 1)
- POLM (DNA polymerase mu)
- TYMS (thymidylate synthetase)
- PPARG (peroxisome proliferator activated receptor gamma)
- AICDA (activation induced cytidine deaminase)
- RASSF1 (Ras association domain family member 1)
- ITGA2B (integrin subunit alpha 2b)
- TFG (trafficking from ER to golgi regulator)
- ANK1 (ankyrin 1)
- BRF1 (BRF1 general transcription factor IIIB subunit)
- RPS6KB1 (ribosomal protein S6 kinase B1)
- IFNB1 (interferon beta 1)
- ESR1 (estrogen receptor 1)
- BCL2 (BCL2 apoptosis regulator)
- IKBKE (inhibitor of nuclear factor kappa B kinase subunit epsilon)
- EPCAM (epithelial cell adhesion molecule)
- GH1 (growth hormone 1)
- ITGA3 (integrin subunit alpha 3)
- DTL (denticleless E3 ubiquitin protein ligase adapter)
- FEN1 (flap structure-specific endonuclease 1)
- TGFB1 (transforming growth factor beta 1)
- TRPV1 (transient receptor potential cation channel subfamily V member 1)
- FUBP1 (far upstream element binding protein 1)
- CRKL (CRK like proto-oncogene, adaptor protein)
- ITGA5 (integrin subunit alpha 5)
- FBXO11 (F-box protein 11)
- PRPF8 (pre-mRNA processing factor 8)
- DLG1 (discs large MAGUK scaffold protein 1)
- RALBP1 (ralA binding protein 1)
- DUSP1 (dual specificity phosphatase 1)
- PDGFRB (platelet derived growth factor receptor beta)
- SKIL (SKI like proto-oncogene)
- FHIT (fragile histidine triad diadenosine triphosphatase)
- TRIM68 (tripartite motif containing 68)
- IRF3 (interferon regulatory factor 3)
- HLA-DRB1 (major histocompatibility complex, class II, DR beta 1)
- PCNA (proliferating cell nuclear antigen)
- PRKN (parkin RBR E3 ubiquitin protein ligase)
- MAP1LC3A (microtubule associated protein 1 light chain 3 alpha)
- SOD1 (superoxide dismutase 1)
- DAPK1 (death associated protein kinase 1)
- CTLA4 (cytotoxic T-lymphocyte associated protein 4)
- MAD2L1 (mitotic arrest deficient 2 like 1)
- LCK (LCK proto-oncogene, Src family tyrosine kinase)
- JAG1 (jagged canonical Notch ligand 1)
- CTSB (cathepsin B)
- FN1 (fibronectin 1)
- ADAP1 (ArfGAP with dual PH domains 1)
- AGER (advanced glycosylation end-product specific receptor)
- CCR2 (C-C motif chemokine receptor 2)
- KDM1A (lysine demethylase 1A)
- MTOR (mechanistic target of rapamycin kinase)
- UBE2S (ubiquitin conjugating enzyme E2 S)
- GBA1 (glucosylceramidase beta 1)
- PML (PML nuclear body scaffold)
- IFNG (interferon gamma)
- NOTCH1 (notch receptor 1)
- TARDBP (TAR DNA binding protein)
- AURKA (aurora kinase A)
- RPL37 (ribosomal protein L37)
- RAB11A (RAB11A, member RAS oncogene family)
- MAD2L1BP (MAD2L1 binding protein)
- ZFP36 (ZFP36 zinc finger CCCH-type)

Set: off
